# tRNA wobble adenosine to inosine editing

Organism: Schizosaccharomyces pombe
Source: Gene Ontology annotations
Aspect: biological process
Evidence codes: IBA biological aspect of ancestor; IC inferred by curator; IDA direct assay; IEA electronic annotation; IMP mutant phenotype; NAS non-traceable author statement

The process in which an adenosine at position 34 of a tRNA is post-transcriptionally converted to inosine. The wobble nucleoside of the tRNA sequence  (position 34) corresponds to the first position of the anticodon.

Genes annotated directly (3):
- tad1 (tRNA specific adenosine deaminase): involved in, IC; IEA
- tad3 (tRNA-specific adenosine deaminase subunit Tad3): involved in, IDA PMID:17875641; IMP PMID:17875641; NAS PMID:17875641
- tad2 (tRNA specific adenosine-34 deaminase subunit Tad2): involved in, IDA PMID:17875641; NAS PMID:17875641; IBA; IEA

Complexes and other annotated entities (1):
- tRNA-specific adenosine-34 deaminase complex: involved in, NAS PMID:17875641

Identifier: GO:0002100
Parent terms: is a tRNA wobble base modification; is a adenosine to inosine editing
